GOBP_MACROMOLECULE_CATABOLIC_PROCESS
Mus musculus, MSigDB 2026.2.Mm, GO biological process

macromolecule catabolic process

Exact source: GO:0009057

Members (1686):
4930486L24Rik, A1cf, Abca2, Abcb1a, Abcb1b, Abce1, Abcg2, Abhd10, Abhd17a, Abhd17b, Abhd17c, Acr, Adam10, Adam8, Adam9, Adamts12, Adamts13, Adamts20, Adamts4, Adamts7, Adarb2, Adcy10, Adgrb1, Adra1b, Adra2a,
Adrb1, Adrm1, Adrm1b, Afg1l, Afg2b, Afg3l1, Afg3l2, Agap2, Agap3, Agbl4, Agl, Ago1, Ago2, Ago3, Ago4, Agt, Agtpbp1, Aifm1, Akirin2, Akt1, Alad, Alkbh5, Ambp, Ambra1, Amer1,
Amfr, Amn1, Anapc1, Anapc10, Anapc11, Anapc13, Anapc15, Anapc16, Anapc2, Anapc4, Anapc5, Anapc7, Ang, Ang2, Ang4, Ang5, Angel1, Angel2, Ankib1, Ankrd11, Ankrd9, Anks1, Ankzf1, Anxa2, Aoah,
Ap5z1, Apaf1, Apc, Apc2, Apex1, Apob, Apobec1, Apoc2, Apoe, App, Appbp2, Aqp11, Araf, Arel1, Arid5a, Arih1, Arih2, Ark2c, Ark2n, Armc5, Armc8, Arrb1, Arrb2, Arrdc1, Arsb,
Asb1, Asb11, Asb14, Asb16, Asb18, Asb2, Asb5, Asb7, Asb9, Ascc2, Ascc3, Ate1, Atg12, Atg2a, Atg2b, Atg3, Atg4b, Atg5, Atg7, Atg9b, Atm, Atp13a2, Atp5if1, Atraid, Atxn3,
Aup1, Aurka, Axin1, Axin2, Azin1, Azin2, Bag2, Bag3, Bag5, Bag6, Bap1, Bax, Bbs7, BC051665, Bcap29, Bcap31, Bcas2, Becn1, Becn2, Bfar, Bicc1, Birc2, Bloc1s2, Blvra, Bmal1,
Bnip3, Bnip3l, Boll, Brf1, Brinp1, Brsk2, Btg2, Btk, Btrc, C1qbp, C4bp, Cacng7, Cacul1, Calcr, Calr, Calr3, Camk4, Caml, Canx, Capn1, Capn10, Capn2, Capn3, Capns1, Caprin1,
Card19, Carhsp1, Casc3, Casp1, Casp12, Casp3, Casp7, Casp8, Cast, Cav1, Cbfa2t3, Cbl, Cblb, Cblc, Cbx4, Ccar2, Ccdc115, Ccdc22, Ccdc47, Ccdc6, Ccdc65, Ccin, Cck, Ccnf, Cd2ap,
Cd44, Cd81, Cdc16, Cdc20, Cdc20b, Cdc23, Cdc26, Cdc27, Cdc34, Cdc34b, Cdh1, Cdk1, Cdk5, Cdk5rap3, Cdk7, Cdkn2a, Ceacam1, Ceacam2, Cela1, Cela2a, Celf1, Cemip, Cemip2, Cenatac, Cep63,
Cfap161, Chek2, Chfr, Chi3l1, Chia1, Chil3, Chil4, Chil5, Chil6, Chit1, Chmp1a, Chmp1b, Chmp2a, Chmp2b, Chmp3, Chmp4c, Chmp5, Chmp6, Chmp7, Cidea, Cirbp, CK137956, Clec16a, Clgn, Cln3,
Cln8, Clock, Clpp, Clpx, Clu, Cma1, Cma2, Cnot1, Cnot10, Cnot2, Cnot3, Cnot4, Cnot6, Cnot6l, Cnot7, Cnot8, Cnot9, Commd1, Cop1, Cops3, Cpa1, Cpb2, Cpeb3, Cpn1, Crbn,
Crebrf, Cryz, Csdc2, Csde1, Csnk1a1, Csnk1d, Csnk1e, Csnk2a1, Csnk2a2, Csnk2b, Cst3, Cst7, Ctbs, Ctif, Ctnnb1, Ctrb1, Cts3, Cts7, Cts8, Ctsa, Ctsb, Ctsc, Ctsd, Ctsf, Ctsh,
Ctsj, Ctsk, Ctsl, Ctsm, Ctso, Ctsr, Ctss, Ctsw, Ctsz, Cuedc2, Cul1, Cul2, Cul3, Cul4a, Cul4b, Cul5, Cul7, Cul9, Cyp51, Dab2, Dab2ip, Dact1, Dazl, Dbr1, Dcaf1,
Dcaf11, Dcaf12, Dcaf13, Dcaf5, Dcp1a, Dcp1b, Dcp2, Dcps, Dcst1, Dda1, Ddb1, Ddi1, Ddi2, Ddit3, Ddrgk1, Ddx49, Ddx5, Dedd, Dennd3, Derl1, Derl2, Derl3, Desi1, Det1, Dffa,
Dffb, Dhx34, Dhx36, Dhx9, Dicer1, Dis3, Dis3l, Dis3l2, Disc1, Dkc1, Dlgap1, Dmac2, Dmwd, Dna2, Dnaaf4, Dnajb12, Dnajb2, Dnajb9, Dnajc10, Dnase1, Dnase1l1, Dnase1l2, Dnase1l3, Dnase2a, Dnase2b,
Dnd1, Dpp3, Dpp4, Dpp7, Dtl, Dtx1, Dtx2, Dtx3, Dtx3l, Dtx4, Dvl1, Dxo, Dysf, E2f1, Ecpas, Ecrg4, Ecscr, Edc3, Edc4, Edem1, Edem2, Edem3, Egf, Egfr, Egln2,
Eif2ak3, Eif3e, Eif3h, Eif4a3, Eif4a3l1, Eif4a3l2, Eif4enif1, Elavl1, Elavl4, Elob, Elobl, Eloc, Enc1, Endog, Epg5, Epha4, Epm2a, Epo, Epor, Erap1, Ercc8, Erlec1, Erlin1, Erlin2, Ern2,
Exog, Exosc1, Exosc10, Exosc2, Exosc3, Exosc4, Exosc5, Exosc6, Exosc7, Exosc8, Exosc9, Ext1, Ezr, F8a, Faf1, Faf2, Fam76b, Fam83d, Fap, Fastk, Fastkd1, Fastkd2, Fastkd3, Fastkd5, Fau,
Fbh1, Fbll1, Fbxl12, Fbxl13, Fbxl14, Fbxl15, Fbxl16, Fbxl17, Fbxl18, Fbxl19, Fbxl2, Fbxl20, Fbxl21, Fbxl22, Fbxl3, Fbxl4, Fbxl5, Fbxl6, Fbxl7, Fbxl8, Fbxl9, Fbxo10, Fbxo11, Fbxo17, Fbxo2,
Fbxo22, Fbxo24, Fbxo27, Fbxo28, Fbxo3, Fbxo31, Fbxo32, Fbxo38, Fbxo39, Fbxo4, Fbxo42, Fbxo43, Fbxo44, Fbxo45, Fbxo46, Fbxo48, Fbxo6, Fbxo7, Fbxo8, Fbxo9, Fbxw11, Fbxw4, Fbxw5, Fbxw7, Fbxw8,
Fem1a, Fem1al, Fem1b, Fem1c, Fen1, Fgf2, Fhit, Filip1l, Flcn, Flna, Fmn2, Fmr1, Fnip1, Folh1, Foxf2, Foxl2, Foxo1, Foxo4, Foxred2, Fto, Furin, Fus, Fxr1, Fxr2, Fyn,
Fzr1, G6pc1, Gaa, Gabarap, Gabarapl1, Gabarapl2, Galns, Gan, Gata5, Gba1, Gclc, Gcn1, Gdnf, Get4, Gfap, Gga1, Gga3, Ghr, Gid4, Gid8, Gigyf2, Gipc1, Git1, Gja1, Glb1,
Glmn, Gm11690, Gm12610, Gna12, Gns, Gpc1, Gpc3, Gpld1, Gpr108, Gprasp1, Gpx1, Grin2a, Grin2c, Grn, Grsf1, Gsk3a, Gsk3b, Gtpbp1, Gtpbp2, Gtsf1, Gusb, Gzma, Gzmb, Gzmc, H13,
Hace1, Hamp, Hamp2, Hbs1l, Hdac6, Hectd1, Hectd3, Hecw1, Hecw2, Helz, Herc2, Herc4, Herc6, Herpud1, Hexa, Hexb, Hfe, Hgsnat, Hipk2, Hmgb1, Hmgcr, Hmmr, Hnrnpa0, Hnrnpab, Hnrnpd,
Hnrnpm, Hnrnpu, Hpse, Hsf1, Hsp90aa1, Hsp90ab1, Hsp90b1, Hspa1a, Hspa1b, Hspa5, Hspa8, Hspbp1, Htra2, Huwe1, Hyal1, Hyal2, Hyal3, Hyal4, Hyal5, Ide, Ids, Idua, Ier3, Ifng, Ift80,
Igf2bp1, Igf2bp2, Igf2bp3, Igfbp3, Igtp, Ikbke, Il10, Il17ra, Il1b, Il33, Il6, Ins1, Ins2, Ints1, Ints10, Ints11, Ints12, Ints13, Ints14, Ints15, Ints2, Ints3, Ints4, Ints5, Ints6,
Ints7, Ints8, Ints9, Ipo9, Ipp, Irak3, Irgm1, Irgm2, Irgq, Isg15, Isg20, Itch, Ivns1abp, Jak2, Jkamp, Kat2a, Kat2b, Kat5, Kbtbd12, Kbtbd2, Kbtbd3, Kbtbd6, Kbtbd7, Kbtbd8, Kcmf1,
Kcne2, Kctd10, Kctd13, Kctd17, Kctd2, Kctd21, Kctd5, Kctd6, Keap1, Khnyn, Khsrp, Kif12, Kif14, Kif16b, Klhdc1, Klhdc10, Klhdc2, Klhdc3, Klhl1, Klhl10, Klhl11, Klhl12, Klhl13, Klhl15, Klhl17,
Klhl18, Klhl2, Klhl20, Klhl21, Klhl22, Klhl23, Klhl24, Klhl25, Klhl26, Klhl28, Klhl29, Klhl3, Klhl30, Klhl32, Klhl35, Klhl36, Klhl38, Klhl4, Klhl40, Klhl41, Klhl42, Klhl6, Klhl7, Klhl8, Klhl9,
Klk4, L1td1, L3mbtl1, L3mbtl3, Lamp2, Lamp3, Laptm4b, Laptm5, Larp1, Larp4b, Lats1, Ldlr, Lgmn, Liat1, Lin28a, Lin28b, Lipa, Lnpep, Lnx1, Lonp1, Lonp2, Lonrf2, Lpcat1, Lrig2, Lrp1,
Lrpprc, Lrrc58, Lrrc75a, Lrrk2, Lrsam1, Lsm1, Lsm14b, Lsm2, Lsm4, Lsm5, Lsm6, Lsm7, Ltn1, Lyg1, Lyg2, Lypla1, Lyplal1, Lyset, Lyve1, Lztr1, Mad2l1, Mad2l2, Maea, Magoh, Magohb,
Malt1, Man1a, Man1a2, Man1b1, Man2b1, Man2b2, Manba, Map1a, Map3k1, Map3k7, Mapk15, Mapk3, Mapk8, Mapk9, Mapkap1, Mapkapk2, Marchf2, Marchf6, Marchf7, Marchf8, Mcpt9, Mdm2, Mdm4, Meioc, Mettl1,
Mettl14, Mettl16, Mettl3, Mettl4, Mex3d, Mfsd8, Mgam, Mgat3, Mib1, Midn, Mir144, Mir196a-1, Mir196a-2, Mir196b, Mir451a, Mir451b, Mir466l, Mir7578, Mirlet7b, Mirlet7c-1, Mirlet7c-2, Mkrn2, Mlh1, Mme, Mmp12,
Mmp13, Mmp14, Mmp2, Mmp20, Mmp3, Mmp8, Mmp9, Mov10, Mrto4, Msn, Mta1, Mtdh, Mtm1, Mtmr2, Mtor, Mtpap, Mtrex, Mus81, Mvb12a, Myc, Mycbp2, Myd88, Myef2, Mylip, N4bp1,
N4bp2, Naa30, Naf1, Naglu, Nanos1, Nanos2, Nanos3, Nbas, Nbdy, Ncbp1, Ncbp2, Nccrp1, Ncoa3, Ndfip1, Ndfip2, Ndufa13, Nedd4, Nedd4l, Nedd8, Nell1, Nemf, Neu2, Neu4, Neurl3, Nfe2l1,
Nfe2l2, Ngly1, Nhlrc1, Nhlrc3, Nicol1, Nkd1, Nkd2, Nln, Nlrp1b, Nlrp4a, Nlrp4b, Nlrp4c, Nlrp4e, Nlrp4f, Nlrp5, Nme1, Nme5, Nme7, Nme8, Nmnat1, Noct, Nop53, Nos2, Notch1, Notum,
Nploc4, Npm1, Nqo1, Nr1d1, Nrdc, Nrde2, Nrg1, Nrros, Nsf, Nsfl1c, Nsun2, Nsun4, Ntan1, Ntaq1, Nub1, Nudt12, Nudt15, Nudt16, Nudt16l2, Nupr1, Nynrin, Oas2, Oaz1, Oaz2, Oaz3,
Odc1, Ogt, Oma1, Oog1, Oog2, Oog3, Ophn1, Os9, Osbpl7, Otub1, Otud5, Otud7a, Otud7b, Ovgp1, Oxa1l, P2rx7, Pabir1, Pabir2, Pabpc1, Pabpc4, Pabpn1, Pabpn1l, Pacsin3, Paip1, Pam,
Pan2, Pan3, Pappa, Paqr3, Park7, Parn, Patl1, Patl2, Pbk, Pcbp2, Pcbp4, Pcnp, Pcsk5, Pcsk9, Pcyox1, Pcyox1l, Pdcl3, Pde12, Pde6c, Pdlim2, Peli1, Pelo, Pfkm, Pglyrp1, Pglyrp2,
Pglyrp3, Pglyrp4, Pgm1, Pgm2, Pgpep1, Phax, Phb1, Phf20l1, Phka1, Phkb, Phkg1, Phkg2, Pias1, Pias4, Pik3r4, Pin1, Pin1rt1, Pisd, Pithd1, Pitrm1, Piwil1, Piwil2, Piwil4, Pja1, Pja2,
Pkd1, Pkp1, Pkp3, Plaa, Plbd1, Plekhn1, Plg, Plk1, Plk2, Plk3, Plxnb2, Pmaip1, Pml, Pmp22, Pnldc1, Pnpt1, Pnrc1, Pnrc2, Pomc, Pop1, Ppef1, Ppp1ca, Ppp1cb, Ppp1r11, Ppp1r3b,
Ppp1r3c, Ppp1r3d, Ppp1r3e, Ppp2ca, Ppp2cb, Ppp2r1a, Ppp2r3a, Ppp2r5c, Ppp3ca, Ppt1, Pramel1, Pramel11, Pramel14, Pramel15, Pramel16, Pramel18, Pramel19, Pramel21, Pramel22, Pramel23, Pramel24, Pramel25, Pramel26, Pramel28, Pramel29,
Pramel30, Pramel31, Pramel33, Pramel35, Pramel38, Pramel40, Pramel41, Pramel42, Pramel43, Pramel44, Pramel45, Pramel46, Pramel47, Pramel51, Pramel53, Pramel7, Prep, Prickle1, Prkaa1, Prkaca, Prkca, Prkcg, Prkn, Prmt6, Proc,
Proca1, Prpf19, Prr5l, Prrc2a, Prrc2b, Psap, Psen1, Psen2, Psma1, Psma2, Psma3, Psma4, Psma5, Psma6, Psma7, Psma8, Psmb1, Psmb10, Psmb11, Psmb2, Psmb3, Psmb4, Psmb5, Psmb6, Psmb7,
Psmb8, Psmb9, Psmc1, Psmc2, Psmc3, Psmc4, Psmc5, Psmc6, Psmd1, Psmd10, Psmd11, Psmd13, Psmd14, Psmd2, Psmd3, Psmd4, Psmd6, Psmd7, Psmd8, Psme1, Psme2, Psme3, Psme3ip1, Psme4, Psmf1,
Pten, Ptk2, Ptk2b, Ptpn1, Ptpn23, Ptpn3, Pttg1ip, Pum1, Pum2, Pygb, Pygl, Pygm, Pym1, Qki, Qrich2, Rab12, Rab40b, Rab40c, Rab7, Rack1, Rad23a, Rad23b, Ranbp10, Ranbp9, Rara,
Rb1cc1, Rbbp6, Rbck1, Rbm10, Rbm24, Rbm33, Rbm38, Rbm46, Rbm47, Rbm7, Rbm8a, Rbx1, Rc3h1, Rc3h2, Rchy1, Rcn3, Rdx, Rela, Rexo2, Rexo4, Rffl, Rgma, Rgn, Rgp1, Rhbdd1,
Rhbdd3, Rhbdf1, Rhobtb2, Rhobtb3, Ric1, Rida, Rilp, Riok3, Ripk1, Rlim, Rmnd5a, Rmnd5b, Rnaseh1, Rnaseh2a, Rnaseh2b, Rnaseh2c, Rnasel, Rnaset2a, Rnaset2b, Rnf10, Rnf103, Rnf11, Rnf111, Rnf114, Rnf115,
Rnf121, Rnf122, Rnf123, Rnf125, Rnf126, Rnf139, Rnf14, Rnf144a, Rnf144b, Rnf145, Rnf146, Rnf151, Rnf166, Rnf167, Rnf168, Rnf170, Rnf180, Rnf181, Rnf185, Rnf186, Rnf187, Rnf19a, Rnf19b, Rnf20, Rnf213,
Rnf216, Rnf217, Rnf220, Rnf25, Rnf26, Rnf26rt, Rnf34, Rnf4, Rnf40, Rnf41, Rnf43, Rnf5, Rnf6, Rnf7, Rnf7l, Rnf8, Rnft1, Rnft2, Rnh1, Rnps1, Rock1, Rock2, Rpgr, Rpl11, Rpl23,
Rpl5, Rps27a, Rps6kb1, Rps7, Rragc, Rspry1, Rxra, Rybp, Samd4, Samd4b, Samd9l, Saysd1, Scap, Scgb1a1, Sco1, Sdf2l1, Sec22b, Sec61b, Secisbp2, Sel1l, Sel1l2, Selenos, Senp1, Septin3, Serpinb1a,
Serpinb1b, Serpine2, Set, Setd2, Setmar, Sf3b3, Sgms1os1, Sgsh, Sgsm3, Sgta, Sh3bgrl, Sh3d19, Sh3glb1, Sh3rf2, Sharpin, Shh, Siah1a, Siah1b, Siah2, Siah3, Sidt2, Sik2, Sirt1, Sirt2, Sirt6,
Skic2, Skic3, Skic8, Skp1, Skp2, Slc11a1, Slc17a9, Slc6a17, Slc6a7, Slc6a8, Slc9a1, Slfn1, Slfn14, Slfn2, Slfn8, Slfn9, Slirp, Smad3, Smad4, Smad6, Smarcc1, Smg1, Smg5, Smg6, Smg7,
Smg8, Smg9, Smurf1, Smurf2, Snca, Snd1, Snf8, Snhg15, Snrnp70, Snx1, Snx12, Snx25, Snx3, Snx33, Snx5, Snx9, Socs2, Socs4, Socs5, Socs6, Socs7, Sorl1, Sox17, Sox9, Spam1,
Spata18, Spg11, Spop, Spopfm2, Spopfm3, Spopl, Spsb1, Spsb2, Spsb3, Spsb4, Sqstm1, Src, Srms, Srsf1, Ssb, St14, Stab2, Stam, Stat3, Stbd1, Stim1, Stim2, Stk33, Stt3b, Stub1,
Stx5a, Styx, Sufu, Sulf1, Sulf2, Sumo1, Sumo2, Sumo3, Supv3l1, Svip, Swt1, Syncrip, Synpo2, Syvn1, Taf15, Taf9, Tardbp, Tbl1x, Tbl1xr1, Tbrg4, Tbx21, Tcirg1, Tdpoz1, Tdpoz2, Tdpoz3,
Tdpoz4, Tdpoz5, Tdpoz8, Tdpoz9, Tent2, Tent4a, Tent4b, Tent5a, Tent5b, Tent5c, Tent5d, Tesk1, Tgfb1, Tgfb1i1, Thrap3, Timp1, Timp2, Timp3, Timp4, Tiparp, Tirap, Tlk2, Tmem106b, Tmem126a, Tmem129,
Tmem132a, Tmem168, Tmem199, Tmem259, Tmem67, Tmem9, Tmf1, Tmtc3, Tmub1, Tmub2, Tmx1, Tnf, Tnfaip1, Tnfaip3, Tnfrsf1b, Tnfsf12, Tnrc6a, Tnrc6b, Tnrc6c, Tob1, Tollip, Topors, Tor1a, Tpp1, Tpp2,
Traf2, Traf3ip2, Traf4, Traf5, Traf7, Trdmt1, Trem2, Trex1, Trex2, Trf, Trib1, Trib2, Trib3, Trim13, Trim2, Trim21, Trim24, Trim25, Trim26, Trim28, Trim3, Trim30a, Trim30b, Trim31, Trim32,
Trim36, Trim38, Trim39, Trim40, Trim45, Trim58, Trim63, Trim67, Trim71, Trim72, Trim9, Trip12, Trip4, Trir, Trnt1, Trp53inp2, Trpc4ap, Tsg101, Tspan15, Tspan17, Tspan5, Ttc3, Ttc36, Ttc5, Tut1,
Tut4, Tut7, Uba1, Uba1y, Uba52, Uba6, Uba7, Ubac2, Ubap1, Ubap1l, Ubb, Ubc, Ubd, Ube2a, Ube2b, Ube2c, Ube2d1, Ube2d2a, Ube2d2b, Ube2d3, Ube2dnl1, Ube2dnl2, Ube2f, Ube2g1, Ube2g2,
Ube2h, Ube2i, Ube2j1, Ube2j2, Ube2k, Ube2l3, Ube2l6, Ube2n, Ube2r2, Ube2s, Ube2u, Ube2v2, Ube2w, Ube2z, Ube3a, Ube3b, Ube3c, Ube3d, Ube4a, Ube4b, Ubl4a, Ubl7, Ubqln1, Ubqln2, Ubqln3,
Ubqln4, Ubqlnl, Ubr1, Ubr2, Ubr3, Ubr4, Ubr5, Ubxn1, Ubxn10, Ubxn11, Ubxn2a, Ubxn2b, Ubxn4, Ubxn6, Ubxn7, Ubxn8, Uchl1, Uchl3, Uchl4, Uchl5, Ufd1, Ufl1, Ufsp2, Uhrf1, Ulk1,
Umod, Upf1, Upf2, Upf3a, Upf3b, Usp10, Usp13, Usp14, Usp19, Usp22, Usp25, Usp26, Usp28, Usp31, Usp35, Usp38, Usp44, Usp5, Usp7, Usp8, Usp9x, Utp25, Uvrag, Vcp, Vegfa,
Vgll4, Vhl, Vim, Vip, Vps11, Vps13a, Vps25, Vps28, Vps35, Vps36, Vps37a, Vps37b, Vps37c, Vps37d, Vps4a, Vps4b, Vps54, Wac, Wdr20rt, Wdr26, Wdr4, Wdr45, Wdr45b, Wdr77, Wdr81,
Wdr82, Wdr91, Wfs1, Wipi1, Wipi2, Wnt1, Wnt10b, Wnt5a, Wwp1, Wwp2, Wwtr1, Xaf1, Xbp1, Xpo1, Xrn1, Xrn2, Ybx1, Ybx2, Yme1l1, Yod1, Ythdf1, Ythdf2, Ythdf3, Ywhag, Zar1,
Zc3h12a, Zc3h12b, Zc3h12c, Zc3h12d, Zc3h14, Zc3h18, Zc3h4, Zc3hav1, Zcchc17, Zcchc7, Zdhhc12, Zdhhc2, Zdhhc5, Zdhhc9, Zer1, Zfand2a, Zfand2b, Zfp36, Zfp36l1, Zfp36l2, Zfp36l3, Zfp418, Zfp574, Zfp598, Zhx2,
Zmpste24, Znrd2, Znrf1, Znrf2, Znrf3, Znrf4, Zp3r, Zpr1, Zranb1, Zswim8, Zyg11b
